# EEG with occipital focal spikes

Organism: Homo sapiens
Source: Human Phenotype Ontology gene annotations

EEG with focal sharp transient waves of a duration less than 80 msec in the occipital region.

Genes with this phenotype in their diseases (1):
- TFE3 (transcription factor binding to IGHM enhancer 3): intellectual developmental disorder, X-linked, syndromic, with pigmentary mosaicism and coarse facies (OMIM:301066, 1/2)

Identifier: HP:0012016
Parent terms: is a EEG with focal spikes; is a EEG with occipital epileptiform discharges
